Cell type: Hematopoietic cell, Blood
Species: Mus musculus
Database: CellMarker 2.0
Cell Ontology: CL:0000988
Papers: Tracking the elusive fibrocyte: identification and characterization of collagen-producing hematopoietic lineage cells during murine wound healing. Stem cells (Dayton, Ohio) 2014 (PMID 24446236)
Tissue: Blood
Condition: normal

Marker genes (1):
- Vav1 (vav guanine nucleotide exchange factor 1): experiment (PMID 24446236)
